Compounds and their targets, Probes & Drugs
Organism: Homo sapiens

ML137: CHRM1 (biochemical pActivity 6.22; cellular pActivity 6.08); CHRM5 (biochemical pActivity 6.22)
BIETAMIVERINE: CHRM1 (biochemical pActivity 6.29; cellular pActivity 6.57); CHRM3 (cellular pActivity 6.73); CHRM2 (cellular pActivity 5.99)
(1R,3'S)-Solifenacin: CHRM1 (biochemical pActivity 6.36); CHRM2 (biochemical pActivity 5.8); CHRM3 (biochemical pActivity 6.31)
D-NAME (hydrochloride) : CHRM1 (biochemical pActivity 6.4)
Desalkylquazepam: CHRM1 (biochemical pActivity 6.5)
VU6004256: CHRM1 (biochemical pActivity 6.68)
PD034464: CHRM1 (biochemical pActivity 6.75); TDP1 (biochemical pActivity 5.1); NFO (biochemical pActivity 5.2)
CHEMBL2377385: CHRM1 (biochemical pActivity 6.79; cellular pActivity 8.24); CHRM4 (cellular pActivity 5.77); CHRM3 (cellular pActivity 6.57)
SCH 57790: CHRM1 (biochemical pActivity 6.93); CHRM2 (antagonist; biochemical pActivity 8.6)
SR-46559A: CHRM1 (biochemical pActivity 6.95)
HTL-9936: CHRM1 (biochemical pActivity 7.5)
PD179921: CHRM1 (biochemical pActivity 7.52); CHRM2 (biochemical pActivity 7.0)
(S)-ISF2522: CHRM1 (biochemical pActivity 7.9)
PERILLIC ACID: CHRM1 (biochemical pActivity 7.9); TSHR (biochemical pActivity 6.9)
pilocarpine: CHRM1 (biochemical pActivity 7.92); CHRM2 (biochemical pActivity 5.15)
AHN 1-055: CHRM1 (biochemical pActivity 7.94); HRH1 (biochemical pActivity 7.71); SLC6A3 (biochemical pActivity 7.93)
AMIFOSTINE: CHRM1 (biochemical pActivity 7.95); DRD3 (cellular pActivity 5.94); ALPG (inducer)
L 689660: CHRM1 (biochemical pActivity 8.34)
PROCODAZOLE: CHRM1 (cellular pActivity 4.52)
FENCLOFENAC: CHRM1 (cellular pActivity 4.63); PTGS1 (inhibitor; drug target); PTGS2 (inhibitor; drug target)
ML169 Analog: CHRM1 (cellular pActivity 5.24)
ML169 Analog: CHRM1 (cellular pActivity 5.42)
PD232900: CHRM1 (cellular pActivity 6.11)
PD092978: CHRM1 (cellular pActivity 6.42); CHRM2 (cellular pActivity 7.39); CHRM3 (cellular pActivity 7.72)
PD092972: CHRM1 (cellular pActivity 6.58); CHRM2 (cellular pActivity 7.31); CHRM3 (cellular pActivity 7.7)
PD092974: CHRM1 (cellular pActivity 6.7); CHRM2 (cellular pActivity 7.36); CHRM3 (cellular pActivity 7.25)
Bo(15)PZ: CHRM1 (cellular pActivity 7.16)
RR(17)PZ: CHRM1 (cellular pActivity 7.27)
PD092994: CHRM1 (cellular pActivity 7.28); CHRM3 (cellular pActivity 8.17); CHRM2 (cellular pActivity 8.14)
PF-06764427: CHRM1 (cellular pActivity 7.33)
PD093000: CHRM1 (cellular pActivity 7.75); CHRM2 (cellular pActivity 8.74); CHRM3 (cellular pActivity 8.68)
PD241505: CHRM1 (cellular pActivity 7.87); CHRM3 (cellular pActivity 7.43); CHRM2 (cellular pActivity 6.46)
PD241528: CHRM1 (cellular pActivity 8.21); CHRM3 (cellular pActivity 7.82); CHRM2 (cellular pActivity 7.46)
PD093004: CHRM1 (cellular pActivity 8.74); CHRM2 (cellular pActivity 9.92); CHRM3 (cellular pActivity 9.66)
scopolamine: CHRM1 (cellular pActivity 8.74); CHRM4 (cellular pActivity 8.75)
YM-796: CHRM1 (partial agonist; biochemical pActivity 4.4)
YM-796: CHRM1 (partial agonist; biochemical pActivity 4.55)
LY593093: CHRM1 (partial agonist; biochemical pActivity 6.21)
AZD-6088: CHRM1 (partial agonist; biochemical pActivity 8.3)
TAK-071: CHRM1 (positive allosteric modulator, allosteric modulator, modulator; drug target)
